Disease: craniofacial dysmorphism, skeletal anomalies, and impaired intellectual development syndrome 2
Species: Homo sapiens
Database: GenCC gene-disease validity submissions
Identifier: MONDO:0859567

Genes (1):
- RAB5IF (RAB5 interacting factor): limited (autosomal recessive, Ambry Genetics)
